# CNOT10

Organism: Homo sapiens
Source: Enrichr library BioPlex 2017
Set type: proteins that physically interact with the named protein or belong to its complex
Resource: http://bioplex.hms.harvard.edu/

Genes (11):
CAPZA2 CNOT11 CNOT7 CT55 GADD45B GPBP1L1 MMP7 NANOS2 RIBC1 TEX13A TOB1
